positive regulation of mitochondrial ATP synthesis coupled electron transport
Homo sapiens, Gene Ontology annotations

Any process that activates or increases the frequency, rate or extent of mitochondrial ATP synthesis coupled electron transport.

Identifier: GO:1905448
Synonyms: up regulation of mitochondrial ATP synthesis coupled electron transport; up-regulation of mitochondrial ATP synthesis coupled electron transport; upregulation of mitochondrial ATP synthesis coupled electron transport
Parent terms: is a positive regulation of metabolic process; is a regulation of mitochondrial ATP synthesis coupled electron transport
Regulates: positively regulates mitochondrial ATP synthesis coupled electron transport
Aspect: biological process
Evidence codes: IDA direct assay; IGI genetic interaction; IMP mutant phenotype; ISS sequence or structural similarity

Genes annotated directly (4):
- GHITM (growth hormone inducible transmembrane protein): acts upstream of, ISS
- CCNB1 (cyclin B1): involved in, IDA PMID:24746669
- CHCHD2 (coiled-coil-helix-coiled-coil-helix domain containing 2): acts upstream of, IGI with FB:FBgn0260747 PMID:28589937
- CDK1 (cyclin dependent kinase 1): involved in, IMP PMID:24746669
